Gene list: WASF3-AS1
Species: Homo sapiens
Database: Enrichr library lncHUB lncRNA Co-Expression
Set type: genes whose expression correlates most with the named gene across public RNA-seq samples
Resource: https://amp.pharm.mssm.edu/lnchub/

Genes (100):
TAS2R19 IL23R DEFB118 SCLT1 INTS6 DAND5 OR6S1 OR5C1 PROP1 UBE3D TEX47 TSHZ2 TAS2R50 NEK5 PBOV1 EXD1 TAS2R39 GJD4 NCR1 GOLGA6L2 GOLGA6B GOLGA8G SEC14L3 PPP5D1P DEPDC4
TAS2R31 OR2B3 ODAD2 CD160 CBLL2 ZFHX4 LYPD4 DKKL1 OR6C65 NTMT2 PRSS37 STPG2 OCLM TAAR5 OR4K2 GALNTL5 OR10D3 ASB18 ZIM3 ZNF26 OR8B8 DCHS2 SREK1IP1 SPATA3 POU5F2
SLC35G4 GLT6D1 MTX3 CYLC2 GOLGA8F OR9Q1 EBF1 MSANTD1 ELOA3BP CCDC144NL SLC9C1 PCDHB1 ZNF483 XPNPEP3 SLC19A4P SHOX CRX TMEM225 OR5AP2 FAM221B SLC35G5 H2BC14 GSTT4 KIR3DX1 CST8
OR10K2 GOLGA6C TMEM271 TAS2R30 NFILZ DAOA FAT3 ZNF286A OR8B4 OR2AT4 ELOA3DP OR5W2 DEFB105A OR5A1 PLEKHA3 TRIM75 TEX54 ELOA3P SLC35G3 TMPRSS12 GOLGA6A TAS2R13 GOLGA6D OR10K1 CATSPER4
